Angina Unstable
Homo sapiens, miEAA, MNDR precursor

microRNAs (12):
hsa-mir-509-1, hsa-mir-451a, hsa-mir-663a, hsa-mir-203a, hsa-mir-371a, hsa-mir-1184-1, hsa-mir-124-3, hsa-mir-151a, hsa-mir-486-1, hsa-mir-1972-1, hsa-mir-124-2, hsa-mir-664a
